Curated Gene Ontology annotations of one organism
Evidence codes: ISS sequence or structural similarity

mitochondrial inner membrane (cellular component, GO:0005743)
- MT-CYB (Cytochrome b): located in, ISS

Organism: Thomasomys notatus
